Organism: Homo sapiens
Source: Harmonizome dataset HuGE Navigator Gene-Phenotype Associations
Set type: phenotype
Association: gene-phenotype associations by automated GWAS curation
Measurement: genetic association by text-mining

Genes (115):
- AGTR1 (angiotensin II receptor type 1)
- LIPC (lipase C, hepatic type)
- PPARG (peroxisome proliferator activated receptor gamma)
- HNF4A (hepatocyte nuclear factor 4 alpha)
- LEPR (leptin receptor)
- IRS2 (insulin receptor substrate 2)
- HSD11B2 (hydroxysteroid 11-beta dehydrogenase 2)
- NR3C1 (nuclear receptor subfamily 3 group C member 1)
- MAP4K4 (mitogen-activated protein kinase kinase kinase kinase 4)
- PIK3R1 (phosphoinositide-3-kinase regulatory subunit 1)
- MT-ND3 (mitochondrially encoded NADH dehydrogenase 3)
- HNF1A (HNF1 homeobox A)
- ATF6 (activating transcription factor 6)
- TNMD (tenomodulin)
- CAMK1D (calcium/calmodulin dependent protein kinase ID)
- UTS2 (urotensin 2)
- ENPP1 (ectonucleotide pyrophosphatase/phosphodiesterase 1)
- KCNA3 (potassium voltage-gated channel subfamily A member 3)
- OGG1 (8-oxoguanine DNA glycosylase)
- IGF1 (insulin like growth factor 1)
- NOTCH2 (notch receptor 2)
- TLR5 (toll like receptor 5)
- SREBF1 (sterol regulatory element binding transcription factor 1)
- NPPA (natriuretic peptide A)
- PCSK1 (proprotein convertase subtilisin/kexin type 1)
- PDX1 (pancreatic and duodenal homeobox 1)
- ADRB2 (adrenoceptor beta 2)
- LIPE (lipase E, hormone sensitive type)
- GLIS3 (GLIS family zinc finger 3)
- JAZF1 (JAZF zinc finger 1)
- FTO (FTO alpha-ketoglutarate dependent dioxygenase)
- SLC30A8 (solute carrier family 30 member 8)
- VDR (vitamin D receptor)
- G6PC2 (glucose-6-phosphatase catalytic subunit 2)
- IDE (insulin degrading enzyme)
- CAT (catalase)
- GCKR (glucokinase regulator)
- HHEX (hematopoietically expressed homeobox)
- GHRL (ghrelin and obestatin prepropeptide)
- UCP2 (uncoupling protein 2)
- PROX1 (prospero homeobox 1)
- LRP5 (LDL receptor related protein 5)
- NEUROD1 (neuronal differentiation 1)
- CAPN10 (calpain 10)
- HFE (homeostatic iron regulator)
- ADRB3 (adrenoceptor beta 3)
- FADS1 (fatty acid desaturase 1)
- ADIPOR2 (adiponectin receptor 2)
- MT-TL1 (mitochondrially encoded tRNA leucine 1 (UUA/G))
- SLC2A2 (solute carrier family 2 member 2)
- PPARGC1A (PPARG coactivator 1 alpha)
- IGF2BP2 (insulin like growth factor 2 mRNA binding protein 2)
- OPRM1 (opioid receptor mu 1)
- PAX6 (paired box 6)
- ADIPOQ (adiponectin, C1Q and collagen domain containing)
- HNF1B (HNF1 homeobox B)
- MADD (MAP kinase activating death domain)
- MTHFR (methylenetetrahydrofolate reductase)
- CRY2 (cryptochrome circadian regulator 2)
- NPY (neuropeptide Y)
- STX1A (syntaxin 1A)
- HP (haptoglobin)
- MBL2 (mannose binding lectin 2)
- ADAMTS9 (ADAM metallopeptidase with thrombospondin type 1 motif 9)
- CDKN2A (cyclin dependent kinase inhibitor 2A)
- KCNJ11 (potassium inwardly rectifying channel subfamily J member 11)
- TNF (tumor necrosis factor)
- GHR (growth hormone receptor)
- FXN (frataxin)
- ABCC8 (ATP binding cassette subfamily C member 8)
- APOC3 (apolipoprotein C3)
- GIPR (gastric inhibitory polypeptide receptor)
- RBP4 (retinol binding protein 4)
- IL6R (interleukin 6 receptor)
- PPARD (peroxisome proliferator activated receptor delta)
- MTNR1B (melatonin receptor 1B)
- C2CD4B (C2 calcium dependent domain containing 4B)
- CDKN2B (cyclin dependent kinase inhibitor 2B)
- PTPN1 (protein tyrosine phosphatase non-receptor type 1)
- PIK3CB (phosphatidylinositol-4,5-bisphosphate 3-kinase catalytic subunit beta)
- ADRA2A (adrenoceptor alpha 2A)
- PCK1 (phosphoenolpyruvate carboxykinase 1)
- IL18 (interleukin 18)
- IL6 (interleukin 6)
- KIF11 (kinesin family member 11)
- SHBG (sex hormone binding globulin)
- CD36 (CD36 molecule (CD36 blood group))
- TSPAN8 (tetraspanin 8)
- EXT2 (exostosin glycosyltransferase 2)
- DGKB (diacylglycerol kinase beta)
- NEUROG3 (neurogenin 3)
- MOK (MOK protein kinase)
- LTA (lymphotoxin alpha)
- ADIPOR1 (adiponectin receptor 1)
- SCG5 (secretogranin V)
- AGT (angiotensinogen)
- VPS13C (vacuolar protein sorting 13 homolog C)
- THADA (THADA armadillo repeat containing)
- AGMO (alkylglycerol monooxygenase)
- SOD2 (superoxide dismutase 2)
- GCK (glucokinase)
- CDKAL1 (CDKAL1 threonylcarbamoyladenosine tRNA methylthiotransferase)
- IGFBP2 (insulin like growth factor binding protein 2)
- WFS1 (wolframin ER transmembrane glycoprotein)
- FOXO1 (forkhead box O1)
- NOS3 (nitric oxide synthase 3)
- UCP1 (uncoupling protein 1)
- ADCY5 (adenylate cyclase 5)
- LTF (lactotransferrin)
- ACE (angiotensin I converting enzyme)
- IRS1 (insulin receptor substrate 1)
- FNDC5 (fibronectin type III domain containing 5)
- TCF7L2 (transcription factor 7 like 2)
- GAS6 (growth arrest specific 6)
- IGF1R (insulin like growth factor 1 receptor)

Set: Glucose Intolerance
